# MP:0006087 increased body mass index

Organism: Mus musculus
Source: Enrichr library MGI Mammalian Phenotype 2017
Set type: genes associated with a phenotype

Genes (11):
- Prep (prolyl endopeptidase)
- Lta (lymphotoxin A)
- Bbs2 (Bardet-Biedl syndrome 2)
- Bcam (basal cell adhesion molecule)
- Tnf (tumor necrosis factor)
- Gaa (glucosidase, alpha, acid)
- Gcgr (glucagon receptor)
- Gnas (GNAS complex locus)
- Adora2a (adenosine A2a receptor)
- Il1r1 (interleukin 1 receptor, type I)
- Snap25 (synaptosomal-associated protein 25)
